Organism: Homo sapiens
Source: Harmonizome dataset HMDB Metabolites of Enzymes
Set type: metabolite
Association: protein-metabolite associations by manual literature curation
Measurement: association by literature curation

Genes (34):
- APOA1 (apolipoprotein A1)
- APOA4 (apolipoprotein A4)
- APOA5 (apolipoprotein A5)
- APOB (apolipoprotein B)
- APOC3 (apolipoprotein C3)
- APOE (apolipoprotein E)
- CD36 (CD36 molecule (CD36 blood group))
- CEL (carboxyl ester lipase)
- CES1 (carboxylesterase 1)
- CETP (cholesteryl ester transfer protein)
- CPT1A (carnitine palmitoyltransferase 1A)
- CPT1B (carnitine palmitoyltransferase 1B)
- CPT2 (carnitine palmitoyltransferase 2)
- DGAT1 (diacylglycerol O-acyltransferase 1)
- DGAT2 (diacylglycerol O-acyltransferase 2)
- LIPA (lipase A, lysosomal acid type)
- LIPC (lipase C, hepatic type)
- LIPE (lipase E, hormone sensitive type)
- LIPF (lipase F, gastric type)
- LIPG (lipase G, endothelial type)
- LPL (lipoprotein lipase)
- MGLL (monoglyceride lipase)
- MOGAT1 (monoacylglycerol O-acyltransferase 1)
- MOGAT2 (monoacylglycerol O-acyltransferase 2)
- MOGAT3 (monoacylglycerol O-acyltransferase 3)
- MTTP (microsomal triglyceride transfer protein)
- P4HB (prolyl 4-hydroxylase subunit beta)
- PLB1 (phospholipase B1)
- PNLIP (pancreatic lipase)
- PNLIPRP1 (pancreatic lipase related protein 1)
- PNLIPRP2 (pancreatic lipase related protein 2 (gene/pseudogene))
- PNPLA3 (patatin like domain 3, 1-acylglycerol-3-phosphate O-acyltransferase)
- PNPLA4 (patatin like domain 4, phospholipase and triacylglycerol lipase)
- SLC27A1 (solute carrier family 27 member 1)

Gene set: TG(20:4(5Z,8Z,11Z,14Z)/18:3(9Z,12Z,15Z)/22:5(7Z,10Z,13Z,16Z,19Z))
Link: http://www.hmdb.ca/metabolites/HMDB54273
